Sandfly fever Turkey virus full_polyprotein 1..1341
Homo sapiens, Enrichr library Virus-Host PPI P-HIPSTer 2020

Set type: human proteins that interact, or are predicted to interact, with a virus or viral protein
Resource: http://phipster.org/

Genes (21):
STAT3, YWHAE, YWHAG, RB1, AP2A1, YWHAB, ABL1, LYN, RBL1, CTNNB1, YWHAZ, YWHAQ, SRC, BAG3, ITGA4, YWHAH, GRB2, CRK, FN1, NCK1, STAT1
